# Tocainide Action Pathway

Organism: Homo sapiens
Source: SMPDB, Enrichment Map gene sets

Genes (47):
- ABCC8 (ATP binding cassette subfamily C member 8)
- ABCC9 (ATP binding cassette subfamily C member 9)
- ADRB1 (adrenoceptor beta 1)
- ALG10B (ALG10 alpha-1,2-glucosyltransferase B)
- ATP1A1 (ATPase Na+/K+ transporting subunit alpha 1)
- ATP1A2 (ATPase Na+/K+ transporting subunit alpha 2)
- ATP1A3 (ATPase Na+/K+ transporting subunit alpha 3)
- ATP1A4 (ATPase Na+/K+ transporting subunit alpha 4)
- ATP1B1 (ATPase Na+/K+ transporting subunit beta 1)
- ATP1B2 (ATPase Na+/K+ transporting subunit beta 2)
- ATP1B3 (ATPase Na+/K+ transporting subunit beta 3)
- ATP1B4 (ATPase Na+/K+ transporting family member beta 4)
- ATP2A2 (ATPase sarcoplasmic/endoplasmic reticulum Ca2+ transporting 2)
- CACNA1C (calcium voltage-gated channel subunit alpha1 C)
- CACNA1G (calcium voltage-gated channel subunit alpha1 G)
- CACNA1H (calcium voltage-gated channel subunit alpha1 H)
- CACNA2D2 (calcium voltage-gated channel auxiliary subunit alpha2delta 2)
- CACNB1 (calcium voltage-gated channel auxiliary subunit beta 1)
- CHRM2 (cholinergic receptor muscarinic 2)
- DLG1 (discs large MAGUK scaffold protein 1)
- FXYD2 (FXYD domain containing ion transport regulator 2)
- HCN4 (hyperpolarization activated cyclic nucleotide gated potassium channel 4)
- KCNA5 (potassium voltage-gated channel subfamily A member 5)
- KCND3 (potassium voltage-gated channel subfamily D member 3)
- KCNE1 (potassium voltage-gated channel subfamily E regulatory subunit 1)
- KCNE2 (potassium voltage-gated channel subfamily E regulatory subunit 2)
- KCNH2 (potassium voltage-gated channel subfamily H member 2)
- KCNIP2 (potassium voltage-gated channel interacting protein 2)
- KCNJ11 (potassium inwardly rectifying channel subfamily J member 11)
- KCNJ2 (potassium inwardly rectifying channel subfamily J member 2)
- KCNJ3 (potassium inwardly rectifying channel subfamily J member 3)
- KCNJ4 (potassium inwardly rectifying channel subfamily J member 4)
- KCNJ5 (potassium inwardly rectifying channel subfamily J member 5)
- KCNJ8 (potassium inwardly rectifying channel subfamily J member 8)
- KCNK1 (potassium two pore domain channel subfamily K member 1)
- KCNQ1 (potassium voltage-gated channel subfamily Q member 1)
- PLN (phospholamban)
- PRKACA (protein kinase cAMP-activated catalytic subunit alpha)
- PRKAR1A (protein kinase cAMP-dependent type I regulatory subunit alpha)
- RYR2 (ryanodine receptor 2)
- SCN5A (sodium voltage-gated channel alpha subunit 5)
- SLC8A1 (solute carrier family 8 member A1)
- SNTA1 (syntrophin alpha 1)
- SNTB1 (syntrophin beta 1)
- SNTB2 (syntrophin beta 2)
- TPM1 (tropomyosin 1)
- TPM2 (tropomyosin 2)

Identifier: SMP0000330
